# nucleotide-sugar biosynthetic process

Organism: Arabidopsis thaliana
Source: Gene Ontology annotations
Aspect: biological process
Evidence codes: IDA direct assay; IEA electronic annotation; IMP mutant phenotype

The chemical reactions and pathways resulting in the formation of nucleotide-sugars, any nucleotide-carbohydrate in which the distal phosphoric residue of a nucleoside 5'-diphosphate is in glycosidic linkage with a monosaccharide or monosaccharide derivative.

Genes annotated directly (4):
- GER2: involved in, IEA
- USP (UDP-sugar pyrophosphorylase): acts upstream of or within, IMP PMID:23373795
- AXS1 (UDP-D-apiose/UDP-D-xylose synthase 1): acts upstream of or within, IDA PMID:12969423
- GER1: involved in, IEA

Further genes annotated to more specific terms (38):
- UGE3 (UDP-D-glucose/UDP-D-galactose 4-epimerase 3)
- PMM (phosphomannomutase)
- UDG4 (UDP-glucose 6-dehydrogenase family protein)
- UXS4 (UDP-xylose synthase 4)
- RHM3 (rhamnose biosynthesis 3)
- UGD3 (UDP-glucose 6-dehydrogenase family protein)
- CYT1 (Glucose-1-phosphate adenylyltransferase family protein)
- GNA1 (glucose-6-phosphate acetyltransferase 1)
- AXS2 (UDP-D-apiose/UDP-D-xylose synthase 2)
- AT5G46420 (16S rRNA processing protein RimM family)
- UGE1 (UDP-D-glucose/UDP-D-galactose 4-epimerase 1)
- UXS5 (UDP-XYL synthase 5)
- CKS (Nucleotide-diphospho-sugar transferases superfamily protein)
- DIN9 (Mannose-6-phosphate isomerase, type I)
- UXS3 (UDP-glucuronic acid decarboxylase 3)
- MEE25 (NAD(P)-binding Rossmann-fold superfamily protein)
- DUR (NAD(P)-binding Rossmann-fold superfamily protein)
- UGD2 (UDP-glucose 6-dehydrogenase family protein)
- RHM1 (rhamnose biosynthesis 1)
- FKGP (L-fucokinase/GDP-L-fucose pyrophosphorylase)
- MUR1 (NAD(P)-binding Rossmann-fold superfamily protein)
- MUR4 (NAD(P)-binding Rossmann-fold superfamily protein)
- DRT101 (phosphoglucosamine mutase-like protein)
- AT4G20460 (NAD(P)-binding Rossmann-fold superfamily protein)
- AT3G55590 (Glucose-1-phosphate adenylyltransferase family protein)
- UGD1 (UDP-glucose dehydrogenase 1)
- GFAT (putative glucosamine-fructose-6-phosphate aminotransferase)
- MEE31 (Mannose-6-phosphate isomerase, type I)
- UXS1 (UDP-glucuronic acid decarboxylase 1)
- UGP3 (UDP-glucose pyrophosphorylase 3)
- GlcNAc1pUT1 (N-acetylglucosamine-1-phosphate uridylyltransferase 1)
- GMD1 (GDP-D-mannose 4,6-dehydratase 1)
- MUM4 (NAD-dependent epimerase/dehydratase family protein)
- UXS6 (UDP-XYL synthase 6)
- NRS/ER (nucleotide-rhamnose synthase/epimerase-reductase)
- GlcNAc1pUT2 (N-acetylglucosamine-1-phosphate uridylyltransferase 2)
- AT4G30570 (Glucose-1-phosphate adenylyltransferase family protein)
- AUD1 (NAD(P)-binding Rossmann-fold superfamily protein)

Identifier: GO:0009226
Synonyms: nucleotide-sugar anabolism; nucleotide-sugar biosynthesis; nucleotide-sugar formation; nucleotide-sugar synthesis
Parent terms: is a nucleotide-sugar metabolic process; is a carbohydrate derivative biosynthetic process; is a nucleoside phosphate biosynthetic process
Child terms with annotated genes: UDP-N-acetylglucosamine biosynthetic process (8); UDP-glucuronate biosynthetic process (4); GDP-mannose biosynthetic process (6); UDP-rhamnose biosynthetic process (4); dTDP-rhamnose biosynthetic process (2); UDP-D-xylose biosynthetic process (8); UDP-D-apiose biosynthetic process (2); UDP-L-arabinose biosynthetic process (6); CMP-keto-3-deoxy-D-manno-octulosonic acid biosynthetic process (1); GDP-L-fucose biosynthetic process (5)
